Organism: Caenorhabditis elegans
Source: Gene Ontology annotations
Aspect: biological process
Evidence codes: IBA biological aspect of ancestor

Genes annotated directly (1):
- F45F2.10 (ANK_REP_REGION domain-containing protein): involved in, IBA

GO term: positive regulation of telomere capping
Any process that activates or increases the frequency, rate or extent of telomere capping.
Identifier: GO:1904355
Synonyms: positive regulation of telomere end protection; up regulation of telomere capping; up regulation of telomere end protection; up-regulation of telomere capping; up-regulation of telomere end protection; upregulation of telomere capping
Parent terms: is a positive regulation of telomere maintenance; is a regulation of telomere capping
Regulates: positively regulates telomere capping
